GO term: response to salt stress
Species: Schizosaccharomyces pombe
Database: Gene Ontology annotations
Description: Any process that results in a change in state or activity of a cell or an organism (in terms of movement, secretion, enzyme production, gene expression, etc.) as a result of a stimulus indicating an increase or decrease in the concentration of salt (particularly but not exclusively sodium and chloride ions) in the environment.
Identifier: GO:0009651
Synonyms: response to ionic osmotic stress; salinity response
Parent terms: is a response to osmotic stress
Child terms with annotated genes: response to cation stress (1); cellular response to salt stress (2)
Aspect: biological process
Evidence codes: IBA biological aspect of ancestor; IEA electronic annotation

Genes annotated directly (2):
- hsp16 (heat shock protein Hsp16): involved in, IBA
- psr1 (NLI-interacting factor-like phosphatase Psr1): involved in, IEA

Further genes annotated to more specific terms (2):
orb6, trk2
